atrial heart septal defect
Homo sapiens, Alliance of Genome Resources disease annotations

A heart septal defect located in in the septum that separates the two atria of the heart.

Identifier: DOID:1882
Synonyms: atrial septal defect; atrial septal defects; atrioseptal defect; auricular septal defect; congenital atrial septal defect; interatrial septal defect
Parent terms: is a heart septal defect
Child terms with annotated genes: atrioventricular septal defect (10); rapadilino syndrome (1); Holt-Oram syndrome (2); Ritscher-Schinzel syndrome (4); central conducting lymphatic anomaly (2); atrial heart septal defect 1 (2); atrial heart septal defect 2 (1); atrial heart septal defect 3 (1); atrial heart septal defect 4 (1); atrial heart septal defect 5 (1); atrial heart septal defect 6 (1); atrial heart septal defect 7 (1); atrial heart septal defect 8 (1); atrial heart septal defect 9 (1); Oculootofacial Dysplasia (1); Atrial Septal Defect with Atrioventricular Conduction Defects (1)
Evidence codes: IAGP association of genotype and phenotype

Associated genes (8):
- BMP4 (bone morphogenetic protein 4): implicated, IAGP PMID:25022354
- GATA4 (GATA binding protein 4): implicated, IAGP PMID:21373748; IAGP PMID:27418595
- ISL1 (ISL LIM homeobox 1): implicated, IAGP PMID:24634231
- MYH6 (myosin heavy chain 6): implicated, IAGP PMID:15735645
- NKX2-5 (NK2 homeobox 5): implicated, IAGP PMID:25742962; IAGP PMID:21188375
- SOS1 (SOS Ras/Rac guanine nucleotide exchange factor 1): implicated, IAGP PMID:17143285
- TBX2 (T-box transcription factor 2): implicated, IAGP PMID:30525309
- TBX20 (T-box transcription factor 20): implicated, IAGP PMID:26675025

Further genes annotated to more specific terms (22):
ACTC1, CCDC22, CCN1, CITED2, CRELD1, DNAH11, DPYSL5, EPHB4, GATA6, GLYR1, IFT172, MDFIC, MKS1, NR1D2, NTF3, RECQL4, SALL4, TBX5, TLL1, TXNL4A, VPS35L, WASHC5
